# immunoglobulin alpha deficiency

Organism: Mus musculus
Source: Alliance of Genome Resources disease annotations
Evidence codes: IEA electronic annotation

A B cell deficiency that is an autosomal recessive disorder that has material basis in mutation in the IgA (CD79 alpha) antigen receptor.

Associated genes (4):
- Ctla4 (cytotoxic T-lymphocyte-associated protein 4): implicated via orthology, IEA based on CTLA4 (Hsa)
- H2-Ab1 (histocompatibility 2, class II antigen A, beta 1): implicated via orthology, IEA based on HLA-DQB1 (Hsa)
- Icos (inducible T cell co-stimulator): implicated via orthology, IEA based on ICOS (Hsa)
- Tnfrsf13b (tumor necrosis factor receptor superfamily, member 13b): implicated via orthology, IEA based on TNFRSF13B (Hsa)

Identifier: DOID:0060025
Synonyms: gamma-A-globulin deficiency; IgA deficiencies; IgA deficiency
Parent terms: is a autosomal recessive disease; is a dysgammaglobulinemia; is a B cell deficiency
